GO term: proacrosomal vesicle fusion
Species: Homo sapiens
Database: Gene Ontology annotations
Description: Fusion of the membrane of proacrosomal vesicle with the membrane of another proacrosomal vesicle to form the acrosome.
Identifier: GO:0120211
Parent terms: is a vesicle fusion; part of acrosome assembly
Aspect: biological process
Evidence codes: IEA electronic annotation; ISS sequence or structural similarity

Genes annotated directly (1):
- SOX30 (SRY-box transcription factor 30): involved in, ISS; IEA
